cell-cell junction maintenance (GO:0045217)
Drosophila melanogaster, FlyEnrichr library GO Biological Process GeneRIF Predicted zscore

Set type: genes predicted for the term from their co-expression with genes already linked to it

Genes (30):
aop babo Cap-H2 Dark DIP2 disp EcR enok Fak fs(1)h InR jing Kdm2 kug kuz N nkd pod1 robo2 sd shn Sos spen Src42A tara
Tollo Trf2 trr unc-5 Wnt5
